PMC3470785-NIHMS377161-supplement-12.pdf-1037-PHF20 PHF20
Homo sapiens, Enrichr library Rummagene transcription factors

Study: PMC3470785
Set type: gene sets mined from supplementary tables of open-access papers
Resource: https://rummagene.com/

Genes (11):
- CASP8AP2 (caspase 8 associated protein 2)
- KRT79 (keratin 79)
- SLC6A16 (solute carrier family 6 member 16)
- KY (kyphoscoliosis peptidase)
- GRK5 (G protein-coupled receptor kinase 5)
- NHSL2 (NHS like 2)
- SIRT5 (sirtuin 5)
- MYLK (myosin light chain kinase)
- ZNF664 (zinc finger protein 664)
- UNC13C (unc-13 homolog C)
- TNNT3 (troponin T3, fast skeletal type)
